GO term: behavioral response to pain
Species: Xenopus tropicalis
Database: Gene Ontology annotations
Description: Any process that results in a change in the behavior of an organism as a result of a pain stimulus. Pain stimuli cause activation of nociceptors, peripheral receptors for pain, include receptors which are sensitive to painful mechanical stimuli, extreme heat or cold, and chemical stimuli.
Identifier: GO:0048266
Synonyms: behavioural response to pain
Parent terms: is a behavior; is a response to pain
Aspect: biological process
Evidence codes: IBA biological aspect of ancestor

Genes annotated directly (1):
- lpar5 (lysophosphatidic acid receptor 5): involved in, IBA
